Gene set: TNF-alpha/NF-kappa B signaling complex (SEC16A, CHUK, IKBKB, NFKB2, REL, IKBKG, MAP3K14, RELA, FBXW7, USP2)
Species: Homo sapiens
Database: Harmonizome dataset CORUM Protein Complexes
Link: http://mips.helmholtz-muenchen.de/genre/proj/corum/complexdetails.html?id=5194
Set type: protein complex
Association: protein-protein complex associations from curated complexes
Measurement: association by literature curation

Genes (10):
MAP3K14, CHUK, USP2, REL, RELA, FBXW7, SEC16A, NFKB2, IKBKG, IKBKB
